Phenotype: resistance to chemicals: decreased (tirapazamine)
Species: Saccharomyces cerevisiae S288C
Database: Saccharomyces Genome Database phenotype annotations
Parent terms: is a resistance to chemicals: decreased

Genes whose perturbation gives this phenotype (157):
- RAD16: null, systematic mutation set, sensitive relative to wildtype PMID:16061773
- SOD1 (superoxide dismutase SOD1): null, systematic mutation set, hypersensitive relative to wildtype PMID:16061773
- MUS81: null, systematic mutation set, hypersensitive relative to wildtype PMID:16061773; null, homozygous diploid, competitive growth PMID:16738548
- DUR12: null, homozygous diploid, competitive growth PMID:16738548
- RIM21: null, homozygous diploid, competitive growth PMID:16738548
- RSC2: null, systematic mutation set, sensitive relative to wildtype PMID:16061773
- MDM20: null, systematic mutation set, hypersensitive relative to wildtype PMID:16061773
- HOM6: null, homozygous diploid, competitive growth PMID:16738548
- CHS7: null, homozygous diploid, competitive growth PMID:16738548
- AYR1: null, homozygous diploid, competitive growth PMID:16738548
- GAG1: null, homozygous diploid, competitive growth PMID:16738548
- FBP26: null, homozygous diploid, competitive growth PMID:16738548
- VPS51: null, systematic mutation set, hypersensitive relative to wildtype PMID:16061773
- RTC2: null, homozygous diploid, competitive growth PMID:16738548
- DGR2: null, homozygous diploid, competitive growth PMID:16738548
- ELM1: null, homozygous diploid, competitive growth PMID:16738548
- RAD55: null, systematic mutation set, hypersensitive relative to wildtype PMID:16061773
- VAM3: null, systematic mutation set, hypersensitive relative to wildtype PMID:16061773
- ECM25: null, homozygous diploid, competitive growth PMID:16738548
- VPS36: null, homozygous diploid, competitive growth PMID:16738548
- RAD4: null, homozygous diploid, competitive growth PMID:16738548
- RAD57: null, systematic mutation set, hypersensitive relative to wildtype PMID:16061773
- YNL171C: null, systematic mutation set, hypersensitive relative to wildtype PMID:16061773
- MRE11: null, systematic mutation set, hypersensitive relative to wildtype PMID:16061773
- ERG2: null, systematic mutation set, hypersensitive relative to wildtype PMID:16061773
- FKH2: null, homozygous diploid, competitive growth PMID:16738548
- MPH1 (3'-5' DNA helicase): null, homozygous diploid, competitive growth PMID:16738548
- RAD5: null, systematic mutation set, hypersensitive relative to wildtype PMID:16061773; null, homozygous diploid, competitive growth PMID:16738548
- CIK1: null, systematic mutation set, hypersensitive relative to wildtype PMID:16061773
- FMP42: null, homozygous diploid, competitive growth PMID:16738548
- VMA4: null, systematic mutation set, hypersensitive relative to wildtype PMID:16061773
- SIT4: null, systematic mutation set, hypersensitive relative to wildtype PMID:16061773
- RGI2: null, homozygous diploid, competitive growth PMID:16738548
- RIC1: null, systematic mutation set, hypersensitive relative to wildtype PMID:16061773
- RTT109: null, systematic mutation set, hypersensitive relative to wildtype PMID:16061773
- NUP188: null, systematic mutation set, hypersensitive relative to wildtype PMID:16061773
- JID1: null, homozygous diploid, competitive growth PMID:16738548
- THR1: null, homozygous diploid, competitive growth PMID:16738548
- RIM9: null, homozygous diploid, competitive growth PMID:16738548
- FRD1: null, homozygous diploid, competitive growth PMID:16738548
- SUM1: null, homozygous diploid, competitive growth PMID:16738548
- EMA17: null, homozygous diploid, competitive growth PMID:16738548
- VPS28: null, systematic mutation set, sensitive relative to wildtype PMID:16061773; null, homozygous diploid, competitive growth PMID:16738548
- RAD54: null, systematic mutation set, hypersensitive relative to wildtype PMID:16061773
- OYE2: null, homozygous diploid, competitive growth PMID:16738548
- DDC1: null, homozygous diploid, competitive growth PMID:16738548
- VMA16: null, systematic mutation set, sensitive relative to wildtype PMID:16061773
- YOS9: null, homozygous diploid, competitive growth PMID:16738548
- AKR1: null, systematic mutation set, hypersensitive relative to wildtype PMID:16061773
- BEM4: null, systematic mutation set, hypersensitive relative to wildtype PMID:16061773
- MMS1 (Mms1p): null, systematic mutation set, hypersensitive relative to wildtype PMID:16061773
- ALF1: null, systematic mutation set, hypersensitive relative to wildtype PMID:16061773
- BEM1: null, systematic mutation set, hypersensitive relative to wildtype PMID:16061773
- PFK26: null, homozygous diploid, competitive growth PMID:16738548
- WSS1 (metalloendopeptidase WSS1): null, systematic mutation set, sensitive relative to wildtype PMID:16061773; null, homozygous diploid, competitive growth PMID:16738548
- VPS30: null, homozygous diploid, competitive growth PMID:16738548
- BNI5: null, homozygous diploid, competitive growth PMID:16738548
- PRO2: null, systematic mutation set, hypersensitive relative to wildtype PMID:16061773
- RIM20: null, homozygous diploid, competitive growth PMID:16738548
- RTT101 (cullin RTT101): null, systematic mutation set, hypersensitive relative to wildtype PMID:16061773
- RAD50: null, systematic mutation set, hypersensitive relative to wildtype PMID:16061773
- GPP1: null, homozygous diploid, competitive growth PMID:16738548
- RPL20A: null, homozygous diploid, competitive growth PMID:16738548
- FTR1: null, homozygous diploid, competitive growth PMID:16738548
- ROX3: null, systematic mutation set, hypersensitive relative to wildtype PMID:16061773
- ACF4 (Acf4p): null, homozygous diploid, competitive growth PMID:16738548
- SRB2: null, systematic mutation set, sensitive relative to wildtype PMID:16061773
- RAD51 (recombinase RAD51): null, systematic mutation set, hypersensitive relative to wildtype PMID:16061773
- SCJ1 (Scj1p): null, homozygous diploid, competitive growth PMID:16738548
- VMA11: null, systematic mutation set, hypersensitive relative to wildtype PMID:16061773
- GAL11: null, systematic mutation set, hypersensitive relative to wildtype PMID:16061773
- MMS4: null, systematic mutation set, hypersensitive relative to wildtype PMID:16061773; null, homozygous diploid, competitive growth PMID:16738548
- MMS2: null, homozygous diploid, competitive growth PMID:16738548
- SOD2 (superoxide dismutase SOD2): null, systematic mutation set, sensitive relative to wildtype PMID:16061773
- FIS1: null, homozygous diploid, competitive growth PMID:16738548
- IMP21: null, homozygous diploid, competitive growth PMID:16738548
- RIM8: null, homozygous diploid, competitive growth PMID:16738548
- RAD52: null, systematic mutation set, hypersensitive relative to wildtype PMID:16061773
- BCK1: null, systematic mutation set, hypersensitive relative to wildtype PMID:16061773; null, homozygous diploid, competitive growth PMID:16738548
- GRE3: null, homozygous diploid, competitive growth PMID:16738548
- VPS25 (ESCRT-II subunit protein VPS25): null, systematic mutation set, sensitive relative to wildtype PMID:16061773
- MMS22: null, systematic mutation set, hypersensitive relative to wildtype PMID:16061773
- YBR099C: null, homozygous diploid, competitive growth PMID:16738548
- CYS3: null, homozygous diploid, competitive growth PMID:16738548
- ASF1: null, systematic mutation set, hypersensitive relative to wildtype PMID:16061773
- VMA7 (H(+)-transporting V1 sector ATPase subunit F): null, systematic mutation set, hypersensitive relative to wildtype PMID:16061773
- YDL023C: null, homozygous diploid, competitive growth PMID:16738548
- SLT2: null, systematic mutation set, hypersensitive relative to wildtype PMID:16061773; null, homozygous diploid, competitive growth PMID:16738548
- SPT20 (Spt20p): null, systematic mutation set, hypersensitive relative to wildtype PMID:16061773
- RAD9: null, homozygous diploid, competitive growth PMID:16738548
- SLA1: null, systematic mutation set, hypersensitive relative to wildtype PMID:16061773
- ERG3: null, systematic mutation set, sensitive relative to wildtype PMID:16061773
- BCK2: null, homozygous diploid, competitive growth PMID:16738548
- MEC3: null, homozygous diploid, competitive growth PMID:16738548
- RAV1: null, homozygous diploid, competitive growth PMID:16738548
- RAD17: null, homozygous diploid, competitive growth PMID:16738548
- UBC13: null, systematic mutation set, hypersensitive relative to wildtype PMID:16061773
- CLA4: null, homozygous diploid, competitive growth PMID:16738548
- NCP1: overexpression, classical genetics PMID:16061773
- RAD2: null, homozygous diploid, competitive growth PMID:16738548
- GAL1: null, homozygous diploid, competitive growth PMID:16738548
- RAD14: null, homozygous diploid, competitive growth PMID:16738548
- DBF2: null, systematic mutation set, sensitive relative to wildtype PMID:16061773; null, homozygous diploid, competitive growth PMID:16738548
- YLR232W: null, homozygous diploid, competitive growth PMID:16738548
- RAD18: null, homozygous diploid, competitive growth PMID:16738548
- CCS1: null, systematic mutation set, hypersensitive relative to wildtype PMID:16061773
- SMN1: null, homozygous diploid, competitive growth PMID:16738548
- TOP3: null, systematic mutation set, hypersensitive relative to wildtype PMID:16061773
- ZUO1: null, systematic mutation set, hypersensitive relative to wildtype PMID:16061773
- EPS1 (protein disulfide isomerase EPS1): null, homozygous diploid, competitive growth PMID:16738548
- SNF7: null, systematic mutation set, hypersensitive relative to wildtype PMID:16061773; null, homozygous diploid, competitive growth PMID:16738548
- SLM1: null, homozygous diploid, competitive growth PMID:16738548
- YJL193W: null, homozygous diploid, competitive growth PMID:16738548
- XRS2: null, systematic mutation set, hypersensitive relative to wildtype PMID:16061773
- RPS4A (40S ribosomal protein eS4 RPS4A): null, systematic mutation set, hypersensitive relative to wildtype PMID:16061773
- SNF8: null, systematic mutation set, sensitive relative to wildtype PMID:16061773; null, homozygous diploid, competitive growth PMID:16738548
- STP22: null, homozygous diploid, competitive growth PMID:16738548
- PSY2: null, homozygous diploid, competitive growth PMID:16738548
- GEF1: null, homozygous diploid, competitive growth PMID:16738548
- RIM13 (Rim13p): null, homozygous diploid, competitive growth PMID:16738548
- DFG16: null, homozygous diploid, competitive growth PMID:16738548
- POT1: null, homozygous diploid, competitive growth PMID:16738548
- SAE2 (ssDNA endodeoxyribonuclease SAE2): null, homozygous diploid, competitive growth PMID:16738548
- RTT107: null, systematic mutation set, sensitive relative to wildtype PMID:16061773
- RCI37 (Rci37p): null, homozygous diploid, competitive growth PMID:16738548
- WHI2: null, homozygous diploid, competitive growth PMID:16738548
- RAD10: null, systematic mutation set, hypersensitive relative to wildtype PMID:16061773; null, homozygous diploid, competitive growth PMID:16738548
- RPB9 (DNA-directed RNA polymerase II core subunit RPB9): null, systematic mutation set, hypersensitive relative to wildtype PMID:16061773
- RAD1: null, homozygous diploid, competitive growth PMID:16738548
- VPS8: null, homozygous diploid, competitive growth PMID:16738548
- CSM2: null, homozygous diploid, competitive growth PMID:16738548
- HSL1: null, homozygous diploid, competitive growth PMID:16738548
- UAF30: null, systematic mutation set, sensitive relative to wildtype PMID:16061773
- VPS41: null, systematic mutation set, hypersensitive relative to wildtype PMID:16061773
- MOG1: null, systematic mutation set, sensitive relative to wildtype PMID:16061773
- SRS2: null, homozygous diploid, competitive growth PMID:16738548
- POP2: null, systematic mutation set, hypersensitive relative to wildtype PMID:16061773
- YAF9: null, homozygous diploid, competitive growth PMID:16738548
- RAD59: null, systematic mutation set, hypersensitive relative to wildtype PMID:16061773; null, homozygous diploid, competitive growth PMID:16738548
- ERG4: null, systematic mutation set, sensitive relative to wildtype PMID:16061773
- SWI4: null, systematic mutation set, hypersensitive relative to wildtype PMID:16061773
- TRF5: null, homozygous diploid, competitive growth PMID:16738548
- RPL15B: null, homozygous diploid, competitive growth PMID:16738548
- RAD24 (Rad24p): null, homozygous diploid, competitive growth PMID:16738548
- EDE1: null, homozygous diploid, competitive growth PMID:16738548
- BUD20: null, systematic mutation set, sensitive relative to wildtype PMID:16061773
- YDR203W: null, homozygous diploid, competitive growth PMID:16738548
- VPS21: null, homozygous diploid, competitive growth PMID:16738548
- TOP2 (DNA topoisomerase 2): overexpression, classical genetics PMID:16061773
- RMI1: null, systematic mutation set, sensitive relative to wildtype PMID:16061773
- PGD1: null, systematic mutation set, hypersensitive relative to wildtype PMID:16061773
- RIM101: null, homozygous diploid, competitive growth PMID:16738548
- RAD23: null, homozygous diploid, competitive growth PMID:16738548
- SAM1: null, homozygous diploid, competitive growth PMID:16738548
- SPT10 (Spt10p): null, systematic mutation set, hypersensitive relative to wildtype PMID:16061773
- VMA10 (H(+)-transporting V1 sector ATPase subunit G): null, systematic mutation set, hypersensitive relative to wildtype PMID:16061773
- TSA1: null, homozygous diploid, competitive growth PMID:16738548
